Set: TRANSPORT VESICLE MEMBRANE
Species: Homo sapiens
Database: Enrichr library COMPARTMENTS Curated 2025
Set type: proteins located in a subcellular compartment
Resource: https://compartments.jensenlab.org/Search

Genes (141):
AFTPH, AMPH, AP1B1, AP1G1, AP1G2, AP1M1, AP1M2, AP1S1, AP1S2, AP1S3, AP2A1, AP4B1, AQP2, AREG, ATP2B1, ATP6V1G1, ATP6V1G2, ATP6V1G3, B2M, BORCS5, CA4, CD59, CD74, CIDEB, CLBA1,
CLCN3, CLTA, CLTB, CNIH1, CNIH2, CNIH3, DOC2A, DTNBP1, DYSF, EEF1AKMT4-ECE2, FER1L5, FOLR2, GABRA2, GOSR2, GRIA1, HLA-A, HLA-B, HLA-C, HLA-DPA1, HLA-DQA1, HLA-DQA2, HLA-DQB2, HLA-DRA, HLA-DRB1, HLA-DRB3,
HLA-DRB5, HLA-E, HLA-F, HLA-G, ICA1, KIF1B, KLHL12, LMAN1, MCFD2, MCTP1, MCTP2, MYOF, NCALD, OTOF, PDCD6, PEF1, PTPRN2, PTPRS, RAB1A, RAB26, RAB3A, RAB3B, RAB5A, RASSF9, RPH3A,
SAR1A, SAR1B, SEC13, SEC16A, SEC16B, SEC22B, SEC23A, SEC23B, SEC24A, SEC24B, SEC24C, SEC24D, SEC31A, SEC31B, SEMA4C, SLC17A6, SLC17A7, SLC17A8, SLC18A1, SLC18A2, SLC18A3, SLC18B1, SLC30A5, SLC32A1, SLC35D3,
SLC35F1, SLC35G2, SLC5A7, STX10, STX12, STX5, STX6, SV2A, SV2B, SV2C, SYN1, SYN2, SYN3, SYNDIG1, SYNGR1, SYNGR2, SYNGR3, SYNGR4, SYNPR, SYNRG, SYP, SYPL1, SYPL2, SYT1, SYT2,
SYT4, SYT5, SYT8, TGFA, TMED10, TMED2, TMED7, TMEM163, UNC13A, UNC13B, UNC13C, USO1, VAMP1, VAMP2, VTI1A, VTI1B
